Organism: Homo sapiens
Source: KEA3, BioGRID 2021 library
Content: binding partners from BioGRID

Interacting proteins (27):
- IKBKG (inhibitor of nuclear factor kappa B kinase regulatory subunit gamma)
- PIM1 (Pim-1 proto-oncogene, serine/threonine kinase)
- HNRNPH3 (heterogeneous nuclear ribonucleoprotein H3)
- TOP1 (DNA topoisomerase I)
- CLK4 (CDC like kinase 4)
- SOCS1 (suppressor of cytokine signaling 1)
- CENATAC (centrosomal AT-AC splicing factor)
- NDUFB8 (NADH:ubiquinone oxidoreductase subunit B8)
- CHD1 (chromodomain helicase DNA binding protein 1)
- BAD (BCL2 associated agonist of cell death)
- CUTC (cutC copper transporter)
- PLA2G4C (phospholipase A2 group IVC)
- FBXO7 (F-box protein 7)
- ATXN1 (ataxin 1)
- TIMM13 (translocase of inner mitochondrial membrane 13)
- TOE1 (target of EGR1, exonuclease)
- TRIM14 (tripartite motif containing 14)
- DAPK1 (death associated protein kinase 1)
- PPIL2 (peptidylprolyl isomerase like 2)
- GPKOW (G-patch domain and KOW motifs)
- IGF1R (insulin like growth factor 1 receptor)
- PRCC (proline rich mitotic checkpoint control factor)
- NUP98 (nucleoporin 98 and 96 precursor)
- HSP90AA1 (heat shock protein 90 alpha family class A member 1)
- HSF1 (heat shock transcription factor 1)
- GSK3B (glycogen synthase kinase 3 beta)
- ZNF821 (zinc finger protein 821)

Kinase: PIM2 (Pim-2 proto-oncogene, serine/threonine kinase)
